Cell type: Corticotroph cell, Brain, Pituitary neuroendocrine tumor
Species: Homo sapiens
Database: CellMarker 2.0
Papers: Single-cell transcriptome and genome analyses of pituitary neuroendocrine tumors. Neuro-oncology 2021 (PMID 33908609) | TRIM65 determines the fate of a novel subtype of pituitary neuroendocrine tumors via ubiquitination and degradation of TPIT. Neuro-oncology 2022 (PMID 35218667)
Tissue: Brain
Condition: Pituitary neuroendocrine tumor

Marker genes (2):
- NEUROD1 (neuronal differentiation 1): experiment (PMID 35218667)
- TBX19 (T-box transcription factor 19): experiment (PMID 33908609)
